GO term: collagen type X trimer
Species: Macaca mulatta
Database: Gene Ontology annotations
Description: A collagen homotrimer of alpha1(X) chains; type X collagen triple helices form hexagonal networks (sheets).
Identifier: GO:0005599
Parent terms: is a network-forming collagen trimer; part of hexagonal collagen network
Aspect: cellular component
Evidence codes: IBA biological aspect of ancestor; IEA electronic annotation

Genes annotated directly (1):
- COL10A1 (collagen type X alpha 1 chain): part of, IBA; IEA
